# KLF8 (KLF transcription factor 8)

Organism: Homo sapiens
Source: ChEA3 tissue library, muscle
Content: genes co-expressed with the factor in samples of this tissue

Co-expressed genes (300):
ERVW-1, NOPCHAP1, C4BPB, RPAP2, ATXN3, ADAM32, HLA-DQA1, CTD-2554C21.2, SZT2, TPH2, MTRFR, CCDC30, CCDC125, C12orf76, AKR1B15, ZNF471, FAM47E, GSTO2, INO80C, B4GALNT2, SPATA6L, RP11-124L9.2, FBXO15, FRK, CYB5R4,
FAM241A, IGFL4, SLC14A2, INTU, GLB1L3, ACSM2A, SLFN12L, KYNU, ATP9B, FAM228B, NXNL2, POU5F2, PDE6A, GOLGA2P5, KIAA1328, GALR1, AL023806.1, FGF13, WHAMMP2, TEX9, CLN5, KLRD1, ZNF519, ZNF670-ZNF695, FCRL5,
LCLAT1, CYB5R5, OLA1P3, STK33, ZNF445, SSTR2, DELEC1, CFAP69, NPAP1, ZNF493, PGBD2, SLC27A5, WDPCP, RP11-455G16.1, RP11-307A17.2, RP11-536C10.3, RP11-226E21.4, AC008072.1, RDH16, FSIP2, ADGRF1, TESPA1, TRAPPC3L, PATE4, ITK,
ZSCAN30, KPNA5, TIGD1, EFCAB3, HELB, ZC3H11D, CYP3A5, APOL4, ZDHHC15, RP11-10O17.1, SULT1C5P, KIR3DX1, IYD, UNC80, TMEM236, PLEKHD1, MIPOL1, CCDC122, WTIP, CCDC169, ADAMTSL3, REL, DPY19L2P2, ZNF37BP, TTC34,
NIBAN3, ABHD12B, RP11-169L17.3, ANXA13, CEP43, ASTN2, RP11-646I6.3, TMC2, RP11-74M13.4, MTO1, SULT1B1, SFT2D2, CDKL5, SRD5A1, PCDHA4, LRRK1, PARP15, ZNF37A, ANKLE1, ARHGAP15, ZNF562, POTEC, OPHN1, RASEF, TMEM212,
ORC4, C12orf60, TCAF2, FAM221A, RP11-308D16.2, DDHD1, SPEF2, CHP2, B3GAT1, CYP46A1, IKZF3, SIGLEC8, ZNF506, FMO5, ASB3, BLOC1S6, ZNF793, WHAMMP3, ODF2L, ZNF480, SLC22A25, KIAA2012, HLA-L, CTD-2311M21.2, HYKK,
KLHL6, UTS2B, TOGARAM2, ZNF347, SERPINA10, CLLU1, ANKRD36BP2, OR7D2, MCF2L2, KIF6, CECR7, SCG3, ZNF26, RP11-386I23.1, POU2AF1, FAM135B, PDZD9, SLC35E3, IQCF3, ACSBG1, TPK1, GOLGA2P11, REDIC1, RP11-749H20.3, FTO,
PRDM7, HSD17B2, NPFFR1, TMEM45A, C2orf81, SUCLG2P4, ZNF780A, HTN1, MAB21L3, C4orf36, ZKSCAN3, DYNAP, SCN1A, CSMD3, EPPIN, EFHC1, TBC1D8B, EYS, CCDC144A, SHC4, EFCAB6, ACSM2B, ZNF788P, XRCC2, ADH4,
CA5B, HINFP, ALG11, RILPL2, CCDC148, CA5A, CFAP54, FOXL2NB, FBXO24, CPN2, SLC37A2, RNF125, UGT1A1, RPS6KA5, FBXO48, MORC4, TBC1D32, RP11-484L7.2, CYSLTR1, METTL21A, RP11-111M22.2, TMEM192, C8orf34, KCNV1, MOBP,
HTRA4, SLC6A20, SCART1, CHST12, RP11-153M7.3, TEX35, MAGI2, ZC3H12D, HCAR1, TPTE2P2, AP002962.1, PON3, NTRK3, CSPG4P12, SFXN2, PLA2G4D, ANKRD20A3P, RP11-47I22.4, MED9, SACK1F, DCDC1, CD226, GYG2P1, CTCFL, LRRTM4,
SCIN, SPTLC3, POC1B, CAPS2, GNRHR2, LRRC57, OR11A1, SMAD2, ACBD7, OPRM1, MMS22L, FRRS1L, SHPRH, RGR, HHLA1, RP11-44F14.1, SHISA9, RP11-241F15.3, THUMPD1, L2HGDH, CATSPER2, GLIPR1L2, ZNF429, LINC02898, NUDT16L2P,
ATP10B, GCSAML, NEDD4, RBM28, FAM9B, WDR93, ZBTB8B, MTCO1P1, ZNF571, GPLD1, EFCAB12, TTC7B, CASP10, XKR4, PPIAL4G, CYP2E1, NANOGP1, ABCC13, RAD51D, RP1-76C18.1, LDHAL6CP, AC073065.3, XAF1, HTN3, NWD1
